Organism: Homo sapiens
Source: Harmonizome dataset DrugBank Drug Targets
Set type: drug
Association: protein-drug associations by manual literature curation
Measurement: association by literature curation

Genes (12):
- CYP3A4 (cytochrome P450 family 3 subfamily A member 4)
- OPRK1 (opioid receptor kappa 1)
- CYP2B6 (cytochrome P450 family 2 subfamily B member 6)
- HTR2C (5-hydroxytryptamine receptor 2C)
- CYP2D6 (cytochrome P450 family 2 subfamily D member 6 (gene/pseudogene))
- SLC6A2 (solute carrier family 6 member 2)
- GRIN3A (glutamate ionotropic receptor NMDA type subunit 3A)
- OPRM1 (opioid receptor mu 1)
- OPRD1 (opioid receptor delta 1)
- CHRM3 (cholinergic receptor muscarinic 3)
- SLC6A4 (solute carrier family 6 member 4)
- CHRFAM7A (CHRNA7 (exons 5-10) and FAM7A (exons A-E) fusion)

Set: Tramadol
Link: http://www.drugbank.ca/drugs/DB00193
